Gene set: Regulation of Inclusion Body Assembly (GO:0090083)
Species: Homo sapiens
Database: Enrichr library GO Biological Process 2026
Set type: genes annotated to a Gene Ontology biological process
Resource: http://www.geneontology.org/

Genes (14):
BAG5, DNAJA4, DNAJB1, DNAJB2, DNAJB6, DNAJB8, DYRK1A, HSPA1A, HSPA1B, HSPA2, MARK2, PPP2CB, SACS, SNCAIP
